# TDRD6

Organism: Homo sapiens
Source: miEAA, miRTarBase mature

microRNAs (14):
hsa-miR-138-1-3p, hsa-miR-5088-3p, hsa-miR-4723-3p, hsa-miR-6845-3p, hsa-miR-7113-3p, hsa-miR-4469, hsa-miR-155-5p, hsa-miR-3183, hsa-miR-6769b-3p, hsa-miR-7110-3p, hsa-miR-4287, hsa-miR-6800-3p, hsa-miR-4685-3p, hsa-miR-6867-3p
